Disease: Chediak-Higashi syndrome
Species: Xenopus laevis
Database: Alliance of Genome Resources disease annotations
Description: A syndrome characterized by oculocutaneous albinism, immune deficiency, coagulation deficiency and neuropathy and that has material basis in homozygous or compound heterozygous mutation in the lysosomal trafficking regulator gene (LYST) on chromosome 1q42.
Identifier: DOID:2935
Synonyms: Chediak - Steinbrinck anomaly; Chediak-Steinbrinck-Higashi syndrome; CHS; Chédiak-Higashi syndrome; neutropenia and hyperlymphocytosis with large granular lymphocytes; oculocutaneous albinism with leukocyte defect
Parent terms: is a autosomal recessive disease; is a phagocyte bactericidal dysfunction; is a Syndromic Oculocutaneous Albinism; is a Hereditary Autoinflammatory Diseases
Evidence codes: IEA electronic annotation

Associated genes (1):
- lyst.L (lysosomal trafficking regulator L homeolog): implicated via orthology, IEA based on LYST (Hsa)
